GO term: inosine catabolic process
Species: Schizosaccharomyces pombe
Database: Gene Ontology annotations
Description: The chemical reactions and pathways resulting in the breakdown of inosine, hypoxanthine riboside, a nucleoside found free but not in combination in nucleic acids except in the anticodons of some tRNAs.
Identifier: GO:0006148
Synonyms: inosine breakdown; inosine catabolism; inosine degradation
Parent terms: is a inosine metabolic process; is a purine ribonucleoside catabolic process
Aspect: biological process
Evidence codes: IBA biological aspect of ancestor

Genes annotated directly (1):
- SPOM_SPAC1805.16C (purine nucleoside phosphorylase): involved in, IBA
